GO term: response to cisplatin
Species: Gallus gallus
Database: Gene Ontology annotations
Description: Any process that results in a change in state or activity of a cell or an organism (in terms of movement, secretion, enzyme production, gene expression, etc.) as a result of a cisplatin stimulus.
Identifier: GO:0072718
Parent terms: is a response to chemical
Child terms with annotated genes: cellular response to cisplatin (2)
Aspect: biological process
Evidence codes: IEA electronic annotation

Genes annotated directly (1):
- NFKBIZ (NFKB inhibitor zeta): involved in, IEA

Further genes annotated to more specific terms (2):
- DDX11 (DEAD/H-box helicase 11)
- TIMELESS (timeless circadian clock)
